# brk (brinker)

Organism: Drosophila melanogaster
Source: TFLink, small- and large-scale evidence

Targets (1418):
Fibp, eRF1, HSPC300, CG7970, cher, PIG-M, Nufip, CG15629, Hsp23, prage, SIFa, NC2alpha-RA, CG33679, CG30289, Gp150-RC, Mnt, CG44040, CG33465, CG10151, CG13994, CG6961, Ndfip, CG1603, CG7841, cana,
Sec8, AlaRS, CG4338, CG5757, pyd-RJ, CG31998-RA, CG34289, CG33463, Hmu-RA, kcc, kni, CG32982, eEF2, Rcd4, CG5292, MFS10, CG34398, Syx13, Lcp65Ag2, CG6144, sav, Cap-G, Wdr37, CG9581, disco,
CstF64, CG15269-RA, dare, CG11444, CG14200, fs(1)N, CG33346, Rcd-1, CG46280, CG16721, Paip2, CG31729, CG13807, CG13384-RF, tmod-RA, CG12159-RA, Fbxl7, gry-RB, CG31637, Liprin-gamma, CG7634, Hrb27C, Lap1, CG9815, pdm2,
amon, CG30338, sm, STUB1, CG33170, kis-RA, CG10373-RA, CG5445, Arf6, Fkbp12, vg, CG42488, Psa-RA, CG43331, CG1607, CG32955, Creld, CG3961, mbm, Pex3, sw, CG7632, ZnT86D, CG15158, jdp,
ND-B17, CG7943, CG4390, ClpX, ps-RK, CG5822, CG33544-RA, Galphas, sdt, Alg11, CG30273-RA, Edg78E, ninaD, CG42381, Mmp2, Hex-t1, Rox8, Hrd3, CG2211, scny, kat-60L1, Shrm, slp2, tbrd-3, Rab11,
Krn, Strn-Mlck, CG17217, CG34353, Pex11, CG43312, nkd, CG43169, CG15212, CG5273, Cyp4ac2, Bulli, CG15728, pwn-RA, CG1792, CG45095, RhoGAP15B, tral, Zfrp8, Ltn1, CG33144, GstE3, AP-1gamma, ey, CG6287,
CG10979, Spn88Ea, CG33017, CG11309, EcR, CG43293, bon, Nna1, Prp8, CG10947, CG7029, salm, BubR1, Pgk, CG8051, CalpB, Cyp9c1, CG31468, Yp3, CG14839, Spec2, Dll, CG16890, sle, Caf1-55,
Tsp47F, CG32817-RA, mRpL9, RpS17, Nedd4, RpLP0-like, Fkbp59, pwn, Sox102F, Nup98-96, CG13912, CG6001, Tsf3, Vha44, Gas41, Nop17l, Nil, CG43248, CG4681, Prp38, TfAP-2, spz6, D19A, Pez, SH3PX1,
CG13384, pyd, nrv1, mew, Try29F, Rev1, CG11844-RB, Treh, sbb, puml, CG9837, fuz, CG13082, Klp98A, CG30060, CG42633, srl, Ccdc114, Ppcs, Hmu, Vha16-2, wit, Lipt1, Tango5, Plc21C,
Polr1D, Drsl6, CG13775, gem, eIF4E7, Rs1, E(Pc), phtf, stet, betaGlu, hry, Patr-1, CG5274, par-1, CG8475, wun, CG4565, sn, CanA-14F, Reg-5, Acox57D-d, Fas1, CG33995, cmet, CG8360,
Pur-alpha, CG9578, Meltrin, CecC, CG12159, Nhe3, ND-51, CG14147, CG8034, Teh1, dos, CG8478, CG31373, Cpsf73, tyn, sdk, bigmax, CG31550, RhoGAP15B-RB, Cubn2, Cdc37, CG33170-RA, Zfrp8-RA, Lcp65Ag3, Pfdn2,
lig, pll, ptc, Brf, E(bx), rad201, CG34193, nord, Mov10, nwk-RA, l(3)L1231, CG42354, Cyp4ac1, Gr98a, CG7222, EMC8-9, wls, Dab, CtsL1, Cln7, thw, upd1, SNCF, ps, CG34286-RA,
Eato, Ubc6, CG33555-RA, Rbp9, Rpt4R, Wnt6, Trs31, gry, Atu, slgA, Vps39, qkr58E-1, CG6299, CG31495, Peritrophin-A, Sting, Vps13, Cnot4, Obsc, for, CG6675, CG32195-RA, CG30484, CG2225, Eip75B,
CG32043-RC, CG9775, CG42264-RA, CG7785, dbo, Cul2, bib, Trxr1, Nadsyn, CG30392, SNF4Agamma, CG7484, CHES-1-like-RB, Synj, CG11060, Dyb, nocte, Ipp, Lar, Abd-B, Mst36Fa-RA, Atg1, Nha1, app, mura-RC,
Pdp1, Spag1, CG2915, CycT, CG3104, Ns4, by, shn, Su(var)2-HP2, PIG-O, slx1, Scgalpha, CG17142-RB, CG31650, CG13896, Moe, PIG-L, CG6325, Usp14, HnRNP-K, Rsph4a, Bcat, EMRE, CG34409-RA, dp22,
Prosbeta3, CG32572, CheA56a, CG3815, Topors, Trf, Mfap1, Hmbs, CG10249-RJ, CG3036, Cyp1, CG7582, NFAT, CG43725, CG18748, PIG-G, SC35-RB, eIF1A, CG45066, CG10472, CG14111-RA, Chchd3, Gp150, ckd, CtsB,
MP1, CG42258, dnr1, CG4686, CG12772-RA, Sod3, enok-RA, CG13877-RA, CG12773, ste24a, shd, Nost, Atg4b, Uck, CG14657, CG14359-RA, CG8950, CG34133, vkg, CG11200, CG12065, Dyro, ogre, Chd1, Clc,
CG32679-RA, Hsc70-4, CG17258, ear, CRMP, CG1888, ec, CkIIalpha-i1, CG12320-RA, key, Polr1F, Gr22f, agt, TBPH, Cks30A, CG32767, sti, ACXC, CG4042, Pxd, Poxn, Nha1-RA, DUBAI, CG1142, InR,
CG18549, CG15706, Chc, CG13731-RA, CG8665, ben, Asx, CG32541-RA, CG14122, AsnRS, BEAF-32-RA, CG11664, RnpS1, CG34293, Agps, klar, CG33635, gdl, rho, BomT2, l(3)07882, hrm, vir-1, CG1628, dm1,
Chsy, ds, Nufip-RA, CHES-1-like-RA, TwdlW, E(spl)m4-BFM, qsm, larp, NC2alpha, Gycalpha99B, Sqor, PAN3, eIF2beta, CG11049-RE, sgg, CG8446, ss, CG11560, Pdi, Prp31, Mhc, Dfd, Lsd-2, rpr, ND-24,
CG12118, tmod-RC, alien, Edem2, CG42324, Ugt317A1, CG4586, Pez-RA, Ald2, CG45263, AGO1, coro, Scm, CG42388-RF, poe, CG13344-RA, Polr3C, CG16717, CG7149, CG42286-RA, CG6236, shn-RC, ea, CG1902, CG42852,
CG31643, bdwf, CG31751, CG13972, ro, CG10734, velo, CG34126, wnd, mei-W68, kirre, Cpsf160, CG7386, CG5909, fray, CG2201, MRP, CG13731, dac, eIF3d1, Spc25, gdl-ORF39, CG2924, CG8353, Saysd1,
CG11198-RA, Tnpo, CG6163, qkr58E-2, DCTN6-p27, CG31038, tmod, glec, fdl, TTLL12, Gug, l(3)72Dp, lab, CG14262, CG43938, Mdh1, CG32100, RpS28b, Edc3, Sec15, klu, CG15891, CG31038-RC, CG17664-RA, CG17104,
Lcp65Ag1, CG4856, Lim1, CG11360, CG13229, CG30108, CG42806-RB, rt, nord-RA, CG42269, IntS6, Galphaf, CG4826, srp, CG17233, aus, CG2931, dsx, Mst36Fa, CG33654, Gad1, mRpL53, dve, Fam92, Fmr1,
CG17327, Pitslre, wgn, CG34347, CG31149-RA, Debcl, RtGEF, CG13720, Sfp24Bb, chas, CG34417, Rubicon, CG7518, cpa, CG4210, mt:ATPase8, CG33465-RB, kirre-RA, ND-15, CG8507, CG42264, AsnRS-m, Fbxl4, mam, Sec61gamma,
pnr, Hsc70-3, CG30115-RE, CG11601, COX7C, CG18747-RB, Tsp97E, MFS14, Dad, Nup153, Desat1, Reps, dysf, nub, Cpsf5, CG43759, CG14212-RA, fd102C, pug, CG30349, snama, Ptpmeg2, NK7.1, CG30109, CG6785,
CG3402, Utx, Rab11-RB, bin, cg-RF, Helz, eg, Eno, raskol, CG34355, gish, sty, SA1, alpha-Spec, CG44194, CG5275, Gyc32E, Snmp2, mthl14, CG9406, Ocho, CG7824, RpS3A, Sps2, CG33155,
Ork1, CG13893, mRpS16, Trs20, Pfk, CG12341, so, Chi, CG32195, Pde8, dco, CG7966, Cyp49a1, CG7745, Ts, hyd, l(3)04053, lola, trn-RA, Usp12-46, mthl10, shf, PTPMT1, veil, l(1)G0196,
pros, Sgf29, unc-119, CG15814, CG11560-RA, Art4, CG30122-RB, mtTFB1, l(3)73Ah, ND-ASHI, Usp2, CG5346, Ncc69, Mrgn1, Mkk4, CG33939, Npc2e, SpdS, sca, Daxx, CG2889, regucalcin, Zmynd10, LManI, Cdk4,
Fbp1, CG31109, CG7420, CG32084, Rab5, nrm, 14-3-3zeta, CG15891-RA, Pss, Trf2, Atet, E2f2, Syngr, Fum1, Obp56h, T48, CG5116, CG12942, CG6656, Sec61beta, al, CG41128, gol, Sema1b, trn,
CG4639, CG6686, l(2)not2, Grx1t, PpN58A, Hsf, CheB93a, mRpL18, CG8036, skpB-RA, Snm1, Awh, CG11815, Sap130, mt:ATPase6, CG34290, jigr1, CG10602, Blimp-1, pen-2, blot, LpR2, CG31808-RC, CG30065, RpS21,
RpL26, CG13857, CG12608, CG32147, Hs3st-A, oys, Lmpt, Dyb-RC, bic, Tpi, CG17167, porin, Ptip, Taf2, Duox, Vps8, CG3618, ckn, CG6479, CG30269-RA, Vps33B, AhcyL2, CG14223, Cdk12, CG30269,
CG34163, RpS10b, CG31522-RD, CG10863, whd, CG4820, sano, pyx-RA, Noc1, Brd7-9, dan, CG10509, CG10237-RC, CG10274, CG7675, Khc, CG5973, Itpr, CG13921, pic, dpp, PQBP1, CG3008, CG12163, Sox100B,
Dok, CG13689, wech, CG15107, Tsp74F, MED20, CG13085, ifc, dpy, CycC, tkv, CG14561, RhoGEF3, CG5002, robo2, Corin, LPCAT, CG8547, CG42272, CG31410-RB, RpL32, CG34134-RA, RfC38, RN-tre, Rrp40,
CG14450-RA, Cchl, eIF4G2, Gba1a, Jon99Cii, CG9205, Spt7, Dus2, Pld, BEAF-32, CG43702, Nap1, blot-RC, CG5910, Bem46, ND-23, CG14450, Orc4, Zn72D, CG33632, Kank, pbl, ASPP, Traf4, CG6357,
CG2640, spirit, LpR1, sax-RA, Vkor, CG3408, Chd3, Vta1, CG8578, CG43330, Ugt35B1, Pef, eco, RhoGAP18B-RD, Jon99Ciii, snRNP-U1-70K, regucalcin-RD, pio, CG31188, ArgRS, Gbs-70E, Zmynd8, CG12054, CG42382, e(y)3,
CG34126-RB, Adck5, unpg, Rtnl2, CG33298, CG11630, Patsas, Hml, gl, rudhira, Zip99C, plu, Dlip3, CG13585, CysRS, Nup44A, tin, HmgD, Arl4, PpD3, sax-RB, Rtf1, jvl, cranky, trol,
CG13898, NT1, Magi, lt, CG32133-RA, Mcm10, wts, CHES-1-like, Drat, Prp5, CG9216, CG14840, RhoGEF64C, CG6254, fwe, sws, CG12343, Ripalpha, Ccdc56, Z600, bl-RB, Gdi, RhoGAP18B, CG17292, CG5418,
MED31, CG13722, bves, Ref2, CG13087-RA, RpS25, Mcr, tou, CRAT, CG17198, Sys1, BcDNA.GH05095, CG5446, bol, Fatp1, alt, Acbp3, Psa-RC, BRWD3, CG10472-RA, mura, CG31522, Cp190, l(3)neo38, lilli,
CG10311, CG32679, SkpB, jing, CG4053, CG1801, Cyp313a2, Tsp, CG14111, wake, CG15465, Sbf, Taz, CG30392-RA, mTTF, CG7987, CG9485, SLC5A11, CG15701, CG33635-RA, vig2, croc, Sbds, eRF3, CG4597,
pb, Jwa, spri, AnxB10, caly, Ptp52F, Dora, shg, gek, CG46385, CG17574, CG16786, Tret1-1, GILT2, psidin, Gr98b, Alg3, CG10151-RD, Eglp2, CG31715, SppL, CG32767-RB, BcDNA.LD22679, CG13244-RA, fok,
grsm, Nnf1a, Stt3A, Nplp1, ThrRS, CG32313, Exo84, CG33941, OdsH, mRpL11, CG10137, Rap1, CG18747, Srp19, Dys, Alp12, tkv-RC, Ktl, eff, Galphao, rtet, MTF-1, Mitofilin, Syx4, Dhpr,
Mco4, TrpA1, CG7714, sds22, ACC, rib, CG9117, CG5986, CG30122, Sox100B-RA, CG14395, Bap60, SC35, CG3902, Dic1, mib1, tamo, D19B, S6KL, Rm62, bbg, CG9689, CG1440, HPS4, kst,
Sh3beta, sick, CG6276, CG9784, alphaTub85E, CG13024, Adck1, sax, Antp, CG44838, alphaTub84D, CG31998, CG12849, Gmap, rumi, CG5541, CG43255, HDAC1, CG31064-RE, CG6424, CG9803, KrT95D, l(2)k09913, CG13344, NTPase,
Axud1, CG8671, AdipoR, tsh, tkv-RA, Sur-8, CG9747, Tsp3A, GNBP1, CG17996, Uvrag, Gdap2, lolal, heca, sea, Abcd3, l(1)G0320, Obp49a, CG31064, Dph1, Ssu72, ap, Sema5c, Rexo5, koko,
Cpr12A, pcm, RpS18, P58IPK, Irc, DCP2, PQBP-1-RA, CG3349, CG10914, eEF1alpha1, CG12320, eas, RpL27A, CG13217, shrb, B52, Sfp24Bb-RA, CG8372, Xrp1, dikar, bowl, ACSL1, Exn, CG31267, RpL13A,
PPO2, Hsc20, CG13244, cag, Vamp7, qin, CG17977, CG11658, Drsl1, CG4101, sip3, Snap24, vkg-RA, CG33679-RA, bi, Fancl, Lrr47, rtp, CG18081, odd, CG42613, blot-RB, Su(P), sens-2, Kaz1-ORFB,
CG4238, CG3552, pim, Lis-1, Ilp8, CG42688-RA, Fbw5, CG6462, CG15382, peb, Snx16, M6, mei-P26, mbf1, Calr, ref2-RA, CG15213, Ppa, CG11352-RD, Dhod, CG7183, Psa, CG42697, dro6-RA, Cpr,
dome, fry, CG33177, Su(var)3-3, CG9826, pnt, CG33062, CG5466, La, dlt, CG11417, CG32717-RA, CG6654, CG13897-RA, SLIRP2, Dpit47, drn, CG43057-RA, Rpe, CG13921-RC, CG1492, RtcB, CG42500, CG17121, Pcmt,
Dh44, CG30373, CG9932, CG2991, exo84-RA, CG7341, Rho1, CG17370-RC, CG7377, PSMG1, oxt, Tdrd3, nvy, pds5, toy, CG32832, sens, CG7326, cg, CG17841, LManII, Cht5, CG9147, Pgant35A, nSMase,
CG8892, Sfp84E, red, rg, Mpp6, CG2258, Taf4, PolD3, CG1271, enok, CG1344, Miga, CG31224, Pli, CG12138, Rlip, CG40006, msl-1, CG14200-RA, CG13326, capu, Rab40, Art2, pk, Cyp28d1,
hng3, CG11127, CG11630-RA, CG44774, Mpc1, CG32267, Src42A, mRpL44, g, Mppe, CG1578, CG31232, p38a, Tcs3, CG13231, btd, CG11131, Smyd4-4, snu, CG32817, Unr, brat, CCHa1-R, CG13877, scro,
CG9727, Naa35, Cpr49Ac, Larp4B, MFS3, Rheb, papi, CG34409, l(2)gd1, Bgb, mRpL35, CAHbeta, CG15579, FASN1, Vajk4, Strn-Mlck-RB, CG42379, CG15269, CG34398-RA, ND-18, chb, CG33256-RA, Pcyt1, mthl3, Iru,
Manf, nwk, Dgkepsilon, CG16751, CG33969, CG33453, Abca3, Rbp1-like, CG10927, CG11664-RA, CG14989, Tom20, Lcp65Ae, abd-A, CG14297, CG9346, Nin, AdamTS-A, milt, Atpalpha, CG8908, Ir60e, Hrb87F, zen, insb,
Pus1, CG33111, bmm, BomS3, Ndf, CG3163, CG10013, Ten-a, CG14608-RC, Gr59c, CG4822, Egfr, CG15892, CG10561, His4:CG31611, CG33017-RB, Cpr65Au, EloA, mtm, Deaf1, CG3437, kis, psq, CG3164, sima,
Bacc, tld, Dph4, pan, CG15165, vsg, tey, ome, cic, NaPi-III, sv, dp-RC, DAAM, Dim1, CG10237, CG17883, Fur1, CG30484-RA, Use1, CG10147, Osi17, Nthl1, Rga, Hmgs, CG42380,
btsz, tutl, kdn, jim, CG15715, ry, CG13515, CG4610, sdt-RB, ara, bbg-RC, Snr1, Cul1, Pcl, CG14551, kis-RC, CG13775-RA, Ote
